maintenance of meiotic sister chromatid cohesion, centromeric (GO:0035875)
Mus musculus, miEAA, GO Annotations indirect mature

microRNAs (13):
- mmu-miR-743b-5p
- mmu-miR-139-5p
- mmu-miR-1192
- mmu-miR-3475-3p
- mmu-miR-5114
- mmu-miR-495-3p
- mmu-miR-3106-5p
- mmu-miR-546
- mmu-miR-122-5p
- mmu-miR-24-3p
- mmu-miR-5133
- mmu-miR-3089-5p
- mmu-miR-3961
